# myelencephalon

Organism: Mus musculus
Source: Alliance of Genome Resources curated wild-type expression
Aspect: anatomical structure

Genes expressed here (59):
- Hoxa3 (homeobox A3): (TS19, RNA in situ) PMID:2444477
- Arnt (aryl hydrocarbon receptor nuclear translocator): (TS19, RNA in situ) PMID:12502753
- Hdac1 (histone deacetylase 1): (TS19, RNA in situ) PMID:20979029
- Hdac2 (histone deacetylase 2): (TS19, RNA in situ) PMID:20979029
- Rb1 (RB transcriptional corepressor 1): (TS19, RNA in situ) PMID:9150384
- Hoxb6 (homeobox B6): (TS19, RNA in situ) PMID:8104549
- Pax8 (paired box 8): (TS19, RNA in situ) PMID:1723950; (TS19, RNA in situ) PMID:1283313
- Sorl1 (sortilin-related receptor, LDLR class A repeats-containing): (TS19, RNA in situ) PMID:9510025
- Id1 (inhibitor of DNA binding 1, HLH protein): (TS19, RNA in situ) PMID:8989524
- F2r (coagulation factor II thrombin receptor): (TS19, RNA in situ) PMID:8291612
- Dscam (DS cell adhesion molecule): (TS19, RNA in situ) PMID:9426258
- Mras (muscle and microspikes RAS): (TS19, RNA in situ) PMID:18977283
- Lbx1 (ladybird homeobox 1): (TS19, RNA in situ) PMID:8645601
- Phox2b (paired-like homeobox 2b): (TS18, RNA in situ) PMID:11076756; (TS19, immunohistochemistry) PMID:14627719
- Spred2 (sprouty-related EVH1 domain containing 2): (TS19, knock-in reporter) PMID:20882678
- Hes5 (hes family bHLH transcription factor 5): (TS19, RNA in situ) PMID:7836401
- Tubb3 (tubulin, beta 3 class III): (TS19, RNA in situ) PMID:15163631
- App (amyloid beta precursor protein): (TS19, immunohistochemistry) PMID:8207383
- Frs2 (fibroblast growth factor receptor substrate 2): (TS19, RNA in situ) PMID:11335123; (TS18, RNA in situ) PMID:11335123
- Lmo7 (LIM domain only 7): (TS19, RNA in situ) PMID:19035355
- Ednrb (endothelin receptor type B): (TS19, knock-in reporter) PMID:12812796
- Wnt1 (WNT family member 1): (TS19, RNA in situ) PMID:9733573; (TS19, northern) PMID:3594566
- Nefm (neurofilament, medium polypeptide): (TS19, immunohistochemistry) PMID:7956838
- Cxcr4 (C-X-C motif chemokine receptor 4): (TS19, RNA in situ) PMID:10479460
- Gad1 (glutamate decarboxylase 1): (TS19, RNA in situ) PMID:10931484; (TS19, RNA in situ) PMID:17492625; 1 more
- Tfap2a (transcription factor AP-2, alpha): (TS19, RNA in situ) PMID:8808408; (TS19, RNA in situ) PMID:1989904
- Frs3 (fibroblast growth factor receptor substrate 3): (TS18, RNA in situ) PMID:11335123
- Lmx1b (LIM homeobox transcription factor 1 beta): (TS19, immunohistochemistry) PMID:14627719
- Gsx2 (GS homeobox 2): (TS19, RNA in situ) PMID:7619729
- Foxb2 (forkhead box B2): (TS19, RNA in situ) PMID:8861101
- Gtf2ird1 (general transcription factor II I repeat domain-containing 1): (TS19, immunohistochemistry) PMID:12971990
- Gbx2 (gastrulation brain homeobox 2): (TS19, RNA in situ) PMID:8601031
- Pax6 (paired box 6): (TS19, RNA in situ) PMID:15163631; (TS19, RNA in situ) PMID:1687460
- Panx1 (pannexin 1): (TS19, RNA in situ) PMID:26453396
- Epha2 (Eph receptor A2): (TS19, RNA in situ) PMID:7609620
- Id2 (inhibitor of DNA binding 2): (TS19, RNA in situ) PMID:8989524
- Rgs4 (regulator of G-protein signaling 4): (TS19, RNA in situ) PMID:14627646
- Hoxa4 (homeobox A4): (TS19, RNA in situ) PMID:2889208
- Dmbx1 (diencephalon/mesencephalon homeobox 1): (TS19, RNA in situ) PMID:12055180
- Pax2 (paired box 2): (TS19, RNA in situ) PMID:1283313
- Id3 (inhibitor of DNA binding 3): (TS19, RNA in situ) PMID:8989524
- Epha4 (Eph receptor A4): (TS19, RNA in situ) PMID:7609620
- Id4 (inhibitor of DNA binding 4): (TS19, RNA in situ) PMID:8989524
- Esrrg (estrogen-related receptor gamma): (TS19, RNA in situ) PMID:11025225
- Ezh2 (enhancer of zeste 2 polycomb repressive complex 2 subunit): (TS19, immunohistochemistry) PMID:21630475
- St3gal5 (ST3 beta-galactoside alpha-2,3-sialyltransferase 5): (TS18, RNA in situ) PMID:11059835
- Sall3 (spalt like transcription factor 3): (TS19, RNA in situ) PMID:8798152
- Dbx1 (developing brain homeobox 1): (TS19, RNA in situ) PMID:1355604
- Npas3 (neuronal PAS domain protein 3): (TS19, RNA in situ) PMID:10534623
- Isl1 (ISL1 transcription factor, LIM/homeodomain): (TS19, RNA in situ) PMID:18031722
- Arnt2 (aryl hydrocarbon receptor nuclear translocator 2): (TS19, RNA in situ) PMID:12502753
- Atrx (ATRX, chromatin remodeler): (TS19, RNA in situ) PMID:7874112
- Vsx2 (visual system homeobox 2): (TS18, RNA in situ) PMID:7914735
- Hoxb1 (homeobox B1): (TS19, RNA in situ) PMID:37738262
- Phox2a (paired-like homeobox 2a): (TS18, RNA in situ) PMID:11076756
- Pax5 (paired box 5): (TS19, RNA in situ) PMID:1283313
- Cyp26b1 (cytochrome P450, family 26, subfamily b, polypeptide 1): (TS19, RNA in situ) PMID:11520679
- Epha5 (Eph receptor A5): (TS19, RNA in situ) PMID:9221918
- Wnt3 (WNT family member 3): (TS19, RNA in situ) PMID:2001840

Further genes annotated to more specific terms (166):
Nhlh1, Crabp2, Efnb3, Gata3, Zeb1, Ring1, Sfrp2, Htr2b, Fabp7, Celsr3, Mybl1, Aldoc, Chd7, Otx2, Pou3f1, Nnat, Isl2, Epha7, Mfng, Foxd3, Casz1, Fhod3, Map2, Tjp1, Zfp703,
Ebf3, Cited2, Erbb4, Myh10, Gli3, Gata2, Hes3, Celsr2, Fgf15, Sfrp1, Ephb2, Fam117a, Pmp22, Dab2, Meis2, Msx3, Sox3, Lmo1, Hoxb2, Nkx6-3, Gjb3, Nab2, Eya3, Wnt8a, Irx1,
Gja1, Zbtb16, Celsr1, Bmp4, Jun, Rbp1, Neurod4, En1, Htr2a, Fjx1, Zfp503, Bmpr1b, Cdh4, Mrtfb, Ptf1a, Bhlhe22, Cyp26c1, Mecom, Msx2, Nkx2-2, P2rx3, Tfap2c, Pbx2, Bmp7, Slc12a5,
Nedd9, Shh, Sorcs2, Pbx1, Smarca4, Gli1, Irx2, Glra1, Efnb1, Crabp1, Boc, Reln, Lrrn1, Nkx6-1, Cntn2, Pdgfra, Mafb, Nrg1, Ascl1, Sema3f, Bmp6, Tns1, Hoxb3, Prtg, Ccnd1,
Col5a1, Ccnd2, Fst, Nr2f6, Fbln1, Olig2, Daam2, Dach1, Tcf7l2, Ephb3, Zic3, Hoxd3, Tlx3, Nab1, Cyp1b1, Olfm1, Ebf1, Tbx20, Fgf10, Olfml3, Sox10, Msx1, Scube2, Lhx3, Epha3,
Bhlhe40, Evx1, Hoxa2, Ncam1, Snai1, Tub, Tmem35a, Gli2, En2, Htr2c, Irx3, Dll3, Tbx10, Efnb2, Pax3, Foxa2, Gap43, Ctnna1, Rara, Sox1, Mnx1, Mtrr, Cxcl5, Kcna1, Bmp5,
Gbx1, Pou3f2, Kirrel2, Lfng, Fgf3, Robo1, Jag1, Hoxd4, Crim1, Hoxb3os, Pknox1, Rarb, Ebf2, Hoxb4, Cdh6, Egr2

Identifier: EMAPA:17082
Parent terms: part of hindbrain
Child terms with annotated genes: rhombomere 3 (79); rhombomere 4 (110); rhombomere 5 (87); rhombomere 6 (50); rhombomere 7 (43); rhombomere 8 (21); myelencephalon lateral wall (22); myelencephalon floor plate (9); myelencephalon roof plate (4)
